betel
Homo sapiens, Harmonizome dataset GeneRIF Biological Term Annotations

Set type: biological term
Association: gene-biological term associations from literature-supported statements describing functions of genes
Measurement: association by literature curation

Genes (13):
CYP26B1, CYP2A6, EGFR, GC, GSTM1, MAOA, MGMT, OGG1, RECK, SRC, SULT1A1, TP53, ZNF639
